Set: HEART
Species: Homo sapiens
Database: Enrichr library TISSUES Curated 2025
Set type: genes or proteins expressed in a tissue or cell type
Resource: https://tissues.jensenlab.org/Search

Genes (700):
GPR84, ARSK, DPF3, APOL2, CHORDC1, SLC27A4, FSD2, DNASE1L1, CXCL17, MAP4, HOPX, ADRA1A, TMC3, PGR, RIPK2, PTAFR, HPSE2, CRISPLD1, TFF3, BPI, FBF1, APOL3, HMG20B, TRIM63, ANGPTL2,
PTGS2, SOD2, GLRB, WDR26, ADAMTS1, FGD6, ANKRD35, FOCAD, ACE, YIPF5, STOML2, TNFAIP2, CFH, CPSF6, ADRB2, PLIN5, KAT8, INPP5J, PYGO1, ITGA2, E2F6, PCOLCE, ZNF211, SELENOP, SLC9A1,
ALPK2, HHIP, TNFAIP1, ACADM, VWF, RNF103-CHMP3, ZNF641, PDLIM5, TOMM40L, KCNJ12, CD34, PCYOX1, CDC42EP3, FOSL2, SLC12A9, HAND1, KCND3, SEPTIN5, RCAN3, SFRP1, KDSR, HERC6, FOSL1, SPAM1, POLR2M,
HCN4, CD74, RASAL2, KCNE5, ACYP2, SLC4A7, NR4A1, ZUP1, KCNA7, POGLUT2, MRPS15, OXCT1, HSPA4L, EIF1AY, SLC4A3, ATRIP, GMEB1, PRXL2A, MTIF2, DHRS9, CASZ1, FGF12, DENR, SCFD2, ZRANB1,
UFD1, DCAF6, S100A4, ABI1, PLXDC1, MYZAP, CCL26, NDST1, GPRASP1, UBXN7, SLC2A11, MRPS18B, P4HA3, AGAP3, ANKAR, PDE4D, VPS4A, NRXN1, JAM2, CDCA8, DDR2, GGA1, PDE3A, ADCY9, MTFR1L,
MEOX2, SYNE2, LDAF1, UQCR10, PDE4DIP, GGA3, CCL13, SCN7A, GATA6, AP2M1, RPL5, ARID2, ZNF436, CTF1, CREM, PTX3, RXRG, NCKIPSD, GARRE1, BCO2, ADPGK, AMPD3, THAP6, TPM1, COQ9,
AK9, PTPRA, ADORA1, KCNMA1, ZKSCAN4, MYCBP2, MIB2, CIBAR2, TIMP4, FBXO7, DGKZ, LAMA4, NDRG4, XIRP1, CDC5L, GGPS1, FYCO1, SCFD1, GCNA, BMAL2, CASQ2, SLC24A1, IRAK2, FUZ, GAPDH,
PFKFB2, FADD, CNOT2, PSMD11, GSTA4, CSRP3, NKX2-5, MLIP, PITPNM2, ECE1, ZNF419, CHST1, ZNF438, TRIM55, ICE2, PER1, MYL2, DEPTOR, UQCRQ, POFUT1, RPL39, KCNK3, KCNA5, CFAP161, KCNIP2,
EIF3M, TECRL, CMA1, PPP2R5D, ZNF841, ATP5PO, MSTO1, SMAD7, PNPLA8, IDH3A, CDH5, SCN2B, UBAC1, CCT7, ECSCR, NUDC, SLC16A1, HCN2, FGF16, KLF7, RABL3, SLMAP, ZNF540, CNRIP1, EIF2S3,
MYBPC3, OTOGL, UBR5, PPP1R1A, SYT15, NUB1, TNNI3, PRKG2, FGA, HSPB3, EFHD1, LTBP4, NDOR1, P2RY13, MFN1, FOXD4L1, IFT70B, DGCR8, AP4E1, PDE1C, KCNN2, TRIM26, BCAR3, SMYD1, KCNJ5,
ASPN, NOD1, HIF3A, LIPG, ARL14EP, NMRK2, SKIL, CHCHD7, XIAP, SCAPER, MEMO1, NR1H3, LGMN, ZNF528, CRNKL1, SARAF, PDLIM7, TACC2, MLYCD, SCN1B, MAP7D1, TRDMT1, SLC8A1, PLCE1, ANXA2,
ABCC8, GATA4, PDSS1, TP53INP2, UNC45A, NRDC, POLI, ITGB1BP2, PDHB, CDC42EP2, AP3D1, SLBP, S100PBP, CBY1, MAT2B, EIF4A1, SLC5A1, UNC45B, SIRT6, CDK20, MED6, FAM9C, JAG2, LRRC10, COX7A2,
IFITM3, SERPING1, DEFA4, RYR2, TOM1, EIF4A3, AMT, GNS, TTR, CRYAB, SCN5A, PDIA3, PTPN14, PEA15, MRPL39, DISC1, WDR6, IL15, FIBP, ARL4A, TMEM204, TYW3, MEDAG, PLA2G2F, FN1,
RPL3L, ZMYM1, COX7C, PYDC1, NXPE3, CACNA1C, CSRNP2, CFLAR, VPS35L, GPR87, DCAF16, HDX, HSF4, ISCU, ACOT11, HDAC8, HSP90AA1, PPFIA4, CNN2, EDAR, NR3C2, EMCN, SLC25A3, IDS, EVC,
CDC50B, ZKSCAN2, ANGPTL1, XRCC5, OBSCN, ATP2B4, ATP6V1D, KCNE4, MYLK, SHROOM4, GPAA1, RCAN1, AGAP1, EPB41L2, LRR1, RASD2, ADSS1, MRPS10, ITGA7, MIPOL1, HECW2, DMPK, APOA1, COX4I1, PPP1R2,
ESM1, FABP3, ADH1A, PAXBP1, PDE1A, GATA2, MAP3K20, NDUFC1, MYOCD, TNS1, FBXO9, LMOD3, SLC6A8, APAF1, BZW2, DTNA, IDH2, FAR2, ZNF415, TNFRSF25, NCOA1, HSPB7, VCAM1, FHL2, CXCR3,
HADHB, PTPN20, CKMT2, NR4A3, COX8A, KCNH2, CRIP2, STUB1, ACE2, CHPT1, QPCT, SDHA, SNX25, VLDLR, CDKL3, YWHAE, KCNE2, HYOU1, CYGB, ARHGAP26, SLC16A11, SMIM44, NDUFB5, ASPH, DGKE,
IDH3B, PODXL, CACNB2, RAB6A, LHPP, THBS4, KIF20A, BRWD1, ICAM2, ITGA10, SNN, TLL1, COX7A1, SCARF1, MB, HID1, POLA2, MBD4, ATP5IF1, KCNJ2, NDUFA2, UVRAG, MMRN1, RGL3, CCL28,
SYNE1, MAP2K7, TRRAP, CAMTA1, SYNPO2L, ADD2, SORBS2, ASPSCR1, WDR89, UPF2, CLEC11A, MYL7, CD163L1, PRKRA, UCKL1, TOGARAM2, ATP5F1C, GIMAP4, RANBP1, EIF2A, RBP1, ELOA, ANGPT2, MYOF, PPA1,
COX7B, ZNF366, PLA2G15, CAVIN4, KLHL40, TEAD4, ATP5F1A, POLR2E, CPQ, CATSPERT, TRIAP1, UPF1, HTR4, PPP3CC, MRPS31, PDLIM3, LRRC25, CSGALNACT2, CH25H, GPAT2, CHRND, ITGB1, PXDNL, FLNC, TXNRD2,
NEBL, RADIL, UBE2G2, FAM124B, LRRFIP1, STX5, PLA2G4E, PRICKLE3, CAMK2D, CELF2, IKBKB, PROCR, PPARG, LANCL3, CYYR1, PPP1R1C, FLNB, FPR2, PRKAA2, NAA15, SAMD4B, AADAC, SGCA, MEF2A, ZNF580,
MEF2D, MFSD1, NDUFA11, CHUK, CD109, SUPT3H, SMOC2, POMP, SGCE, XIRP2, AFM, NDUFA6, SULT1C4, AGAP2, S1PR1, SACK1B, ABLIM2, HERPUD1, NOTCH4, SCD5, CCDC47, KLHL38, WDR72, DIAPH1, PALLD,
CCN2, HHATL, METAP2, GP1BA, KCNK2, UBR1, ITGA11, TF, S100A1, NT5C1A, COQ6, KCNQ1, TNFAIP8, PHGDH, TUFM, PPFIA2, TXNDC17, MAPK12, MYOC, ADCY5, AKR1B10, TNNT2, SNTA1, HTRA3, TGM2,
JAG1, ACACB, APCDD1L, RORA, KIF7, BDH1, RRAS2, RAMP2, NREP, GET1, LMBRD1, HSPD1, HSPBP1, TIMM8B, COX5A, AKAP12, LPAR6, IDH3G, IL33, KCNA4, FKBP1B, FOXD4, CS, CORIN, CHST2,
GHRL, RHAG, ETF1, FXYD1, MEF2B, LIN9, ZNF425, ZNF880, PLA2G4F, NNT, CEP152, SLC10A7, ZBTB16, ATP6V1H, STYX, SLC4A4, ESS2, SLC17A8, ABLIM3, AP3B1, NDUFB3, GSTM1, STON1, SLC25A12, TMEM182,
TBXA2R, ADORA3, WWTR1, MAPKAPK3, SOX5, NDRG1, F13B, SERPINA12, APOBEC2, SELE, VPS41, GJA1, RIPK1, NRXN3, CYCS, LAMC1, P2RX3, RPS27, ANKRD2, HEY2, ITPR2, DAND5, NIPSNAP3B, SLC29A2, SAP30L,
DOCK5, MYL3, SLC30A5, SH3BGRL, VIPR2, KCNAB1, PPP1R12B, VCL, NPEPL1, CXCL12, BCAT2, NAP1L3, ATP7A, NSDHL, HAX1, ERN1, CES1, XRCC6, NLRP10, BPGM, ZFP28, PRRC1, CACNA1H, ATG4C, ESRRB,
CCDC141, THBS1, WASHC4, CALCRL, OBSL1, POU5F1, ISM2, PLTP, FZD4, LIPF, CACNB1, THEM5, CPT1B, DARS1, LSMEM2, ABRA, SLC13A4, SELENBP1, VAPB, KCND1, AHCTF1, MCFD2, PDLIM1, COL5A3, ZNF71
